cellular response to diterpene (GO:1904630)
Mus musculus, miEAA, GO Annotations indirect mature

microRNAs (2):
mmu-miR-124-3p mmu-miR-146b-5p
